Organism: Homo sapiens
Source: miEAA, miRTarBase mature

microRNAs (2):
hsa-miR-218-5p, hsa-miR-155-5p

microRNA set: ATP6V1H
